Organism: Homo sapiens
Source: Alliance of Genome Resources disease annotations
Evidence codes: IAGP association of genotype and phenotype

Associated genes (1):
- TNNI3 (troponin I3, cardiac type): implicated, IAGP

Disease: familial restrictive cardiomyopathy 1
A restrictive cardiomyopathy that has material basis in heterozygous mutation in the TNNI3 gene on chromosome 19q13.42.
Identifier: DOID:0111425
Synonyms: RCM1; restrictive cardiomyopathy 1
Parent terms: is a restrictive cardiomyopathy
